# biogenic amine biosynthetic process

Organism: Rattus norvegicus
Source: Gene Ontology annotations
Aspect: biological process
Evidence codes: IEA electronic annotation

The chemical reactions and pathways occurring at the level of individual cells resulting in the formation of any of a group of naturally occurring, biologically active amines, such as norepinephrine, histamine, and serotonin, many of which act as neurotransmitters.

Genes annotated directly (2):
- Ddc (dopa decarboxylase): involved in, IEA
- Hdc (histidine decarboxylase): involved in, IEA

Further genes annotated to more specific terms (32):
Agtr1a, Agtr2, Amd1, Atp7a, Azin1, Azin2, Crhr2, Cyp2d4, Dao, Dbh, Epas1, Gata3, Gch1, Gpr37, Hand2, Insm1, Kl, Ldc1, LOC120101528, Nr4a2, Odc1, Paox, Pnmt, Prg3, Sat1,
Slc6a3, Sms, Smsl1, Snca, Srm, Tgfb2, Th

Identifier: GO:0042401
Synonyms: biogenic amine anabolism; biogenic amine biosynthesis; biogenic amine formation; biogenic amine synthesis; cellular biogenic amine biosynthetic process
Parent terms: is a biogenic amine metabolic process; is a amine biosynthetic process
Child terms with annotated genes: histamine biosynthetic process (2); polyamine biosynthetic process (11); catecholamine biosynthetic process (21)
